MP:0004214 abnormal long bone diaphysis morphology
Mus musculus, Enrichr library MGI Mammalian Phenotype 2017

Set type: genes associated with a phenotype

Genes (17):
Gnptab, Trpv5, Thra, Ptpn9, Bglap, Fos, Col11a1, Cbfb, Sfrp2, Ctsk, Alk, Idua, Gsn, Bgn, Lrp5, Fgfr3, Il6st
